# Dursun-Ozgul neurodevelopmental syndrome

Organism: Homo sapiens
Source: Rat Genome Database disease ontology annotations
Evidence codes: IAGP association of genotype and phenotype

An autosomal recessive intellectual developmental disorder characterized by varying degrees of developmental disability, epilepsy, and movement disorders that has material basis in homozygous mutation in the ELFN1 gene on chromosome 7p22.

Genes annotated directly (1):
- ELFN1 (extracellular leucine rich repeat and fibronectin type III domain containing 1): IAGP from ClinVar; IAGP from OMIM; IAGP from ClinVar PMID:24312227

Identifier: DOID:0070792
Synonyms: DONDS
Parent terms: is a autosomal recessive intellectual developmental disorder
